Organism: Homo sapiens
Source: TransmiR v3, ChIP-seq

Level 1: binding at a predicted promoter (48):
hsa-mir-1284, hsa-mir-4266, hsa-mir-10401, hsa-mir-6810, hsa-mir-6724-1, hsa-mir-455, hsa-mir-3140, hsa-mir-30e, hsa-mir-10396a, hsa-mir-30c-1, hsa-mir-12130, hsa-mir-486-1, hsa-mir-6842, hsa-mir-3648-1, hsa-mir-6715a, hsa-mir-4644, hsa-mir-4785, hsa-mir-6859-2, hsa-mir-6737, hsa-mir-7-3, hsa-mir-1243, hsa-mir-1302-10, hsa-mir-4477a, hsa-mir-1255b-2, hsa-mir-3148,
hsa-mir-153-1, hsa-mir-4696, hsa-mir-4793, hsa-mir-3142, hsa-mir-146a, hsa-mir-8071-1, hsa-mir-5093, hsa-mir-7161, hsa-mir-1305, hsa-mir-422a, hsa-mir-3648-2, hsa-mir-6724-3, hsa-mir-4706, hsa-mir-548s, hsa-mir-12128, hsa-mir-12118, hsa-mir-8082, hsa-mir-4486, hsa-mir-12136, hsa-mir-1180, hsa-mir-3150b, hsa-mir-5004, hsa-mir-150

Level 2: binding at a promoter supported by high-throughput data (16):
- hsa-mir-1253
- hsa-mir-191
- hsa-mir-3126
- hsa-mir-425
- hsa-mir-4263
- hsa-mir-4451
- hsa-mir-4457
- hsa-mir-4485
- hsa-mir-4727
- hsa-mir-4748
- hsa-mir-638
- hsa-mir-6793
- hsa-mir-6827
- hsa-mir-6859-3
- hsa-mir-6872
- hsa-mir-762

Transcription factor: SIX4 (SIX homeobox 4)
